GO term: kinetochore disassembly
Species: Schizosaccharomyces pombe
Database: Gene Ontology annotations
Description: The disaggregation of a kinetochore into its constituent components.
Identifier: GO:0062096
Parent terms: is a kinetochore organization; is a organelle disassembly
Aspect: biological process
Evidence codes: IMP mutant phenotype

Genes annotated directly (1):
- taz1 (telomere length regulator): involved in, IMP (happens during meiotic interphase) PMID:27611693
